Transcription factor: ZNF396 (zinc finger protein 396)
Species: Homo sapiens
Database: ChEA3 tissue library, endocrine glands
Content: genes co-expressed with the factor in samples of this tissue

Co-expressed genes (300):
RP11-15G8.1, RP11-484L7.1, POU5F1, CCDC157, RP11-382D8.5, CA14, MYT1L, OSBPL6, WIPF3, HMGB1P39, BEND2, ELOCP33, SLC25A45, MYB, SH2D3A, ZNF321P, DAMA-236L13.20, SEC14L3, CA5A, NUDT6, SAMD15, TNIP3, CTD-2062F14.2, C4BPB, SPRYD7,
DIS3L, RP11-270M14.1, HSD17B2, ACTG1P17, MTCO1P14, KIAA2012, STMND1, ZNF492, NOS1, SARDH, DADB-127H9.10, RBM22P2, GPR12, DNAJC24, AC068044.1, GPALPP1, RPSAP48, RP5-928E24.4, HFE, RASGEF1B, DLX6, CEP43, RP11-386I23.1, CLDN11, FGF23,
PCDHGA10, CTD-2545G14.7, FXN, GMEB1, RP11-113I24.1, VAV1, ADD2, RP11-93O17.2, AFMID, TAT, AC006509.7, MOGAT3, ZNF169, AC000367.1, ZNF18, BACH2, MRE11, PCDHA5, HMGN1P14, PRRG3, NAALADL2, CDC20B, RP11-43P5.1, MOV10L1, PHACTR1,
SCIN, SLC25A48, RP11-38O23.4, LLNLF-187D8.1, HEPACAM, SLA2, TPM4P1, GDPGP1, ZNF26, RP11-286N22.8, CYP2C19, RPS6KA6, ZNG1C, OTC, KCNJ15, ANKS1B, KLRG1, RP11-290O12.1, SINHCAFP3, ZNF660, SCAND2P, ARHGEF26, RP3-370M22.8, SENP2, PKP2,
TNFRSF17, UBTFL11, MSANTD1, SP110, PDZD7, RP11-503N18.5, RP11-680E19.1, EEF1A1P31, VMAC, CACNA1G, ESRRB, RASL10B, RP1-34L19.1, BTN3A2, PLD5, LYPD4, RNF122, NCALD, SLC30A4, SCYL3, HS3ST1, DDX4, MLANA, LPAR4, NPM1P40,
TRPM8, KAT7, VENTX, RBFOX3, LUZP4, ZNF302, LCMT2, PIGW, DUXAP7, MLLT3, FAM9C, USP6, PLEKHA3, LRRC69, VRK3, LETM1, MARCHF6, STK31, SYT17, CRYZL1, GMFB, H2AC1, SCML4, RP11-462B18.1, RP11-257K9.8,
RP11-280O24.3, ZNF414, PRAME, MROH7, SVBP, EFNA5, RP11-628J14.1, ZNF90P1, ANKRD1, KMT5C, CSNK2B, MYADML, IL12B, RP11-475C16.1, MICOS13, CTD-2521M24.4, MYOZ3, CFAP97D1, ZNG1E, NPAS3, EFCAB12, HTATSF1P1, PRXL2C, NKX3-1, MIX23,
APOOL, NTNG1, MYOG, C6orf132, SPEF2, RPGRIP1, ZNF425, FBXO47, KCNJ3, NWD1, ZBTB8A, CFAP251, DNAAF6, DPP6, AC074019.2, KLRK1, RBM20, ZNF273, RP5-994D16.11, FADS6, RP11-617J18.1, AARD, ARSG, BNIP3P28, HNF4A,
TNFSF13B, NPFF, METTL8, TVP23C, ZNF688, DNAH9, SPSB4, L1TD1, BCL2L15, GOLGA6L22, RPSAP15, PBLD, RP3-499B10.3, TACR2, NPM1P25, HIF3A, RADIL, TBPL2, KRT18P59, PPM1K, DNAAF1, SCHIP1, RP11-82H13.2, CXorf38, RP11-29O13.1,
RP13-492C18.2, PRRT2, TCL1B, SPATA4, GPR85, MRPL14, MTRNR2L7, TUBBP1, MAEL, RP11-69M1.3, FAM124A, FAM162B, SNRPA1, NPM1P39, AIPL1, GP2, IL10, GPM6A, ZNF724, AC004953.1, CCDC158, KNL1, RP11-353H3.1, CCR6, PDE4C,
MACC1, UBE2D4, SOHLH2, CACNA1A, B3GAT2, SLC60A1, COMMD4, RP11-209A2.1, MSI1, CARMIL1, TTC39C, CTD-2184D3.1, TBCCD1, AC006386.1, AC012005.1, RP1-89D4.1, THAP5, CASP14, RP11-522B15.6, ZNF584, MRPS9, ST3GAL2, DPPA3, UBE2N, SHOX,
UTS2B, ZNF7, PPM1N, HS3ST3B1, ENTREP3, WDR12, SUSD5, DCC, AC008686.1, ROCK1P1, INPP5B, RP11-722G7.1, TMEM156, MAST4, KCNH6, NPAP1P3, CCDC28A-AS1, C4BPA, GPR83, EXOSC6, CYP4F22, PDGFA, ADGRG4, KCNC2, RP11-560G2.2
